Cholecystolithiasis
Homo sapiens, DisGeNET, all sources

UMLS: C0947622
Class: Disease or Syndrome

Score 0.3 or more (1):
- ABCB4 (ATP binding cassette subfamily B member 4)

Score 0.1 to 0.3 (23):
- ABCG8 (ATP binding cassette subfamily G member 8)
- APOE (apolipoprotein E)
- DACH1 (dachshund family transcription factor 1)
- TNC (tenascin C)
- MYO10 (myosin X)
- ZNF28 (zinc finger protein 28)
- GNA14 (G protein subunit alpha 14)
- STX12 (syntaxin 12)
- BAZ2B (bromodomain adjacent to zinc finger domain 2B)
- DELEC1 (deleted in esophageal cancer 1)
- UGT1A1 (UDP glucuronosyltransferase family 1 member A1)
- FRMD4A (FERM domain containing 4A)
- CA10 (carbonic anhydrase 10 (inactive))
- HMCN1 (hemicentin 1)
- MYPN (myopalladin)
- TANC1 (tetratricopeptide repeat, ankyrin repeat and coiled-coil containing 1)
- L3MBTL4 (L3MBTL histone methyl-lysine binding protein 4)
- GUSBP11 (GUSB pseudogene 11)
- SGCZ (sarcoglycan zeta)
- TMEM114 (transmembrane protein 114)
- MIR646HG (MIR646 host gene)
- MIR3667HG (MIR3667 host gene)
- SH2D4B (SH2 domain containing 4B)

Score below 0.1, mostly text-mined (132):
- UGT1A (UDP glucuronosyltransferase family 1 member A complex locus)
- ABCG5 (ATP binding cassette subfamily G member 5)
- APOB (apolipoprotein B)
- CCK (cholecystokinin)
- SLC10A2 (solute carrier family 10 member 2)
- IL6 (interleukin 6)
- TNF (tumor necrosis factor)
- ABCB11 (ATP binding cassette subfamily B member 11)
- UGT1A10 (UDP glucuronosyltransferase family 1 member A10)
- UGT1A8 (UDP glucuronosyltransferase family 1 member A8)
- UGT1A7 (UDP glucuronosyltransferase family 1 member A7)
- UGT1A6 (UDP glucuronosyltransferase family 1 member A6)
- UGT1A4 (UDP glucuronosyltransferase family 1 member A4)
- CYP7A1 (cytochrome P450 family 7 subfamily A member 1)
- SLC35A2 (solute carrier family 35 member A2)
- NR1H4 (nuclear receptor subfamily 1 group H member 4)
- NPC1L1 (NPC1 like intracellular cholesterol transporter 1)
- UGT1A5 (UDP glucuronosyltransferase family 1 member A5)
- UGT1A9 (UDP glucuronosyltransferase family 1 member A9)
- UGT1A3 (UDP glucuronosyltransferase family 1 member A3)
- UGGT1 (UDP-glucose glycoprotein glucosyltransferase 1)
- PNPLA3 (patatin like domain 3, 1-acylglycerol-3-phosphate O-acyltransferase)
- CCKAR (cholecystokinin A receptor)
- CETP (cholesteryl ester transfer protein)
- CYP17A1 (cytochrome P450 family 17 subfamily A member 1)
- GUSB (glucuronidase beta)
- HNF4A (hepatocyte nuclear factor 4 alpha)
- MUC5AC (mucin 5AC, oligomeric mucus/gel-forming)
- OGG1 (8-oxoguanine DNA glycosylase)
- SERPINA1 (serpin family A member 1)
- PPARG (peroxisome proliferator activated receptor gamma)
- PTGS2 (prostaglandin-endoperoxide synthase 2)
- SLCO1A2 (solute carrier organic anion transporter family member 1A2)
- SLCO1B1 (solute carrier organic anion transporter family member 1B1)
- ACAT2 (acetyl-CoA acetyltransferase 2)
- ADCYAP1 (adenylate cyclase activating polypeptide 1)
- ADRB3 (adrenoceptor beta 3)
- ALB (albumin)
- APC (APC regulator of Wnt signaling pathway)
- APEX1 (apurinic/apyrimidinic endodeoxyribonuclease 1)
- APOBEC1 (apolipoprotein B mRNA editing enzyme catalytic subunit 1)
- AR (androgen receptor)
- CAT (catalase)
- FLVCR2 (FLVCR choline and putative heme transporter 2)
- CD36 (CD36 molecule (CD36 blood group))
- CDK4 (cyclin dependent kinase 4)
- CLIC1 (CLIC family member 1)
- CCR5 (C-C motif chemokine receptor 5)
- ABCC2 (ATP binding cassette subfamily C member 2)
- MAP3K8 (mitogen-activated protein kinase kinase kinase 8)
- CLDN3 (claudin 3)
- CR1 (complement C3b/C4b receptor 1 (Knops blood group))
- CRP (C-reactive protein)
- DPEP1 (dipeptidase 1)
- EGF (epidermal growth factor)
- EGFR (epidermal growth factor receptor)
- ESR1 (estrogen receptor 1)
- FABP6 (fatty acid binding protein 6)
- FEN1 (flap structure-specific endonuclease 1)
- FGFR4 (fibroblast growth factor receptor 4)
- FMO3 (flavin containing dimethylaniline monoxygenase 3)
- G6PD (glucose-6-phosphate dehydrogenase)
- OPN1MW (opsin 1, medium wave sensitive)
- GPER1 (G protein-coupled estrogen receptor 1)
- GPX1 (glutathione peroxidase 1)
- GPX3 (glutathione peroxidase 3)
- HIF1A (hypoxia inducible factor 1 subunit alpha)
- HMGB1 (high mobility group box 1)
- HMGCR (3-hydroxy-3-methylglutaryl-CoA reductase)
- IL1B (interleukin 1 beta)
- IL1RN (interleukin 1 receptor antagonist)
- IL10 (interleukin 10)
- IL13 (interleukin 13)
- KRT18 (keratin 18)
- LCN2 (lipocalin 2)
- LDLR (low density lipoprotein receptor)
- LEP (leptin)
- LEPR (leptin receptor)
- MBNL1 (muscleblind like splicing regulator 1)
- MMP2 (matrix metallopeptidase 2)
- MMP9 (matrix metallopeptidase 9)
- MUC1 (mucin 1, cell surface associated)
- MUC2 (mucin 2, oligomeric mucus/gel-forming)
- SERPINB5 (serpin family B member 5)
- PLA2G2A (phospholipase A2 group IIA)
- RBP4 (retinol binding protein 4)
- RPL4 (ribosomal protein L4)
- SORT1 (sortilin 1)
- SCT (secretin)
- SLC10A1 (solute carrier family 10 member 1)
- SLC11A1 (solute carrier family 11 member 1)
- SOD1 (superoxide dismutase 1)
- SPINK1 (serine peptidase inhibitor Kazal type 1)
- SPP1 (secreted phosphoprotein 1)
- SST (somatostatin)
- SULT1E1 (sulfotransferase family 1E member 1)
- TGFB1 (transforming growth factor beta 1)
- TLR4 (toll like receptor 4)
- UVRAG (UV radiation resistance associated)
- VIPR1 (vasoactive intestinal peptide receptor 1)
- XPC (XPC complex subunit, DNA damage recognition and repair factor)
- PLA2G10 (phospholipase A2 group X)
- ABCC3 (ATP binding cassette subfamily C member 3)
- CLDN2 (claudin 2)
- XPR1 (xenotropic and polytropic retrovirus receptor 1)
- ADIPOQ (adiponectin, C1Q and collagen domain containing)
- ABCG2 (ATP binding cassette subfamily G member 2 (JR blood group))
- CHD1L (chromodomain helicase DNA binding protein 1 like)
- FGF19 (fibroblast growth factor 19)
- NR1H3 (nuclear receptor subfamily 1 group H member 3)
- PPARGC1A (PPARG coactivator 1 alpha)
- ATP11A (ATPase phospholipid transporting 11A)
- SMUG1 (single-strand-selective monofunctional uracil-DNA glycosylase 1)
- PART1 (prostate androgen-regulated transcript 1)
- POT1 (protection of telomeres 1)
- PLEK2 (pleckstrin 2)
- CCL28 (C-C motif chemokine ligand 28)
- RETN (resistin)
- CXCL16 (C-X-C motif chemokine ligand 16)
- IFIH1 (interferon induced with helicase C domain 1)
- BMF (Bcl2 modifying factor)
- SLC51B (SLC51 subunit beta)
- SLCO6A1 (solute carrier organic anion transporter family member 6A1)
- PPARGC1B (PPARG coactivator 1 beta)
- OR10A4 (olfactory receptor family 10 subfamily A member 4)
- GSTK1 (glutathione S-transferase kappa 1)
- LINC01194 (long independently transcribed non-coding RNA 1194)
- MIR122 (microRNA 122)
- MIR210 (microRNA 210)
- MIR372 (microRNA 372)
- OPN1MW2 (opsin 1, medium wave sensitive 2)
- OPN1MW3 (opsin 1, medium wave sensitive 3)
